Organism: Saccharomyces cerevisiae S288C
Source: Alliance of Genome Resources disease annotations
Evidence codes: IEA electronic annotation; ISS sequence or structural similarity

Associated genes (3):
- MCD1 (kleisin alpha): implicated, ISS based on RAD21 (Hsa) PMID:20451387
- SCC2 (cohesin-loading factor complex subunit SCC2): implicated via orthology, IEA based on NIPBL (Hsa), Nipped-B (Dme); IEA based on NIPBL (Hsa)
- PDS5 (sister chromatid cohesion factor PDS5): implicated via orthology, IEA based on Pds5a (Mmu)

Further genes annotated to more specific terms (5):
BDF1, BDF2, HOS1, SMC1, SMC3

Disease: Cornelia de Lange syndrome
A syndrome that is characterized by slow growth before and after birth, intellectual disability that is usually severe to profound, skeletal abnormalities involving the arms and hands, and distinctive facial features.
Identifier: DOID:11725
Synonyms: BDLS; Brachmann De Lange syndrome; CDL; CDLS; de Lange's syndrome; de Lange syndrome
Parent terms: is a monogenic disease; is a chromosomal disease; is a intellectual disability; is a syndrome; is a Multiple Abnormalities
Child terms with annotated genes: Cornelia de Lange syndrome 6 (2); Cornelia de Lange syndrome 1 (1); Cornelia de Lange syndrome 2 (1); Cornelia de Lange syndrome 3 (1); Cornelia de Lange syndrome 4 (1); Cornelia de Lange syndrome 5 (1)
